Organism: Candida albicans SC5314
Source: Gene Ontology annotations
Aspect: cellular component
Evidence codes: IBA biological aspect of ancestor; IEA electronic annotation

Genes annotated directly (3):
- CAALFM_C302770CA (uncharacterized protein): part of, IBA
- RAD16: part of, IEA
- RAD7 (UV-damaged DNA-binding protein): part of, IEA

Further genes annotated to more specific terms (8):
AMN1 CAALFM_C403680CA CAALFM_CR02970CA RAD1 RAD10 RAD14 RAD2 RAD4

GO term: nucleotide-excision repair complex
Any complex formed of proteins that act in nucleotide-excision repair.
Identifier: GO:0000109
Parent terms: is a nuclear protein-containing complex
Child terms with annotated genes: nucleotide-excision repair factor 1 complex (3); nucleotide-excision repair factor 2 complex (2); nucleotide-excision repair factor 3 complex (2); nucleotide-excision repair factor 4 complex (2); ERCC4-ERCC1 complex (1); Ddb1-Ckn1 complex (1)
